# forked DNA-dependent helicase activity

Organism: Sus scrofa
Source: Gene Ontology annotations
Aspect: molecular function
Evidence codes: IEA electronic annotation

Unwinding a DNA helix containing forked DNA, driven by ATP hydrolysis.

Genes annotated directly (2):
- WRN (WRN RecQ like helicase): enables, IEA
- BLM (BLM RecQ like helicase): enables, IEA

Identifier: GO:0061749
Parent terms: is a DNA helicase activity
